# regulation of receptor recycling

Organism: Gallus gallus
Source: Gene Ontology annotations
Aspect: biological process
Evidence codes: IBA biological aspect of ancestor; IEA electronic annotation

Any process that modulates the frequency, rate, or extent of receptor recycling.

Genes annotated directly (2):
- LAMTOR1 (late endosomal/lysosomal adaptor, MAPK and MTOR activator 1): involved in, IEA; IBA
- TBC1D16 (TBC1 domain family member 16): involved in, IEA

Further genes annotated to more specific terms (12):
SCRIB INPP5F OPTN RAMP3 RAB7L1 TRAT1 BVES PCSK9 NSF AP1AR PSEN1 ECE1

Identifier: GO:0001919
Parent terms: is a regulation of signaling; is a regulation of macromolecule metabolic process
Regulates: regulates receptor recycling
Child terms with annotated genes: negative regulation of receptor recycling (4); positive regulation of receptor recycling (8)
